MP:0001705 abnormal proximal-distal axis patterning
Mus musculus, Enrichr library MGI Mammalian Phenotype 2017

Set type: genes associated with a phenotype

Genes (10):
- Atad3a (ATPase family, AAA domain containing 3A)
- Bptf (bromodomain PHD finger transcription factor)
- Ctnnb1 (catenin beta 1)
- Cyp26b1 (cytochrome P450, family 26, subfamily b, polypeptide 1)
- Foxd3 (forkhead box D3)
- Mapk1 (mitogen-activated protein kinase 1)
- Arc (activity regulated cytoskeletal-associated protein)
- Pbx1 (pre B cell leukemia homeobox 1)
- Prkci (protein kinase C, iota)
- Smad4 (SMAD family member 4)
